Organism: Rattus norvegicus
Source: Gene Ontology annotations
Aspect: molecular function
Evidence codes: IEA electronic annotation; ISO sequence orthology; ISS sequence or structural similarity; TAS traceable author statement

Genes annotated directly (2):
- Hax1 (HCLS1 associated protein X-1): enables, IEA; ISO
- Il1rap (interleukin 1 receptor accessory protein): enables, TAS PMID:8964912

Genes annotated directly: enables, ISO (4):
Il1r2 Il1r1 A2m Trim16

Shown not to apply (1):
- Il1rapl1 (interleukin 1 receptor accessory protein-like 1): enables, ISS; ISO

Further genes annotated to more specific terms (1):
Il1rn

GO term: interleukin-1 binding
Binding to interleukin-1.
Identifier: GO:0019966
Synonyms: IL-1 binding
Parent terms: is a growth factor binding; is a cytokine binding
Child terms with annotated genes: interleukin-1 receptor antagonist activity (1)
